Organism: Homo sapiens
Source: Orphanet rare diseases and associated genes

Associated genes (1):
- CAPN5 (calpain 5): disease-causing germline mutation(s), PMID:23055945

Disease: Autosomal dominant neovascular inflammatory vitreoretinopathy
A rare, genetic, vitreoretinal degeneration characterized by a slowly progressive vitreoretinopathy with onset during the second or third decade of life. The disease initially presents as autoimmune uveitis with reduction in the b-wave on electroretinography, and progresses with development of photoreceptor degeneration, vitreous hemorrhage, cystoid macular edema, retinal neovascularization, intraocular fibrosis, secondary glaucoma, and retinal detachment leading to phthisis and complete blindness.
Identifier: ORPHA:329211
Parent terms: is a Rare isolated progressive vitreoretinopathy; is a Rare genetic isolated progressive retinal vasculopathy; is a Rare isolated progressive retinal vasculopathy
